# branched vegetative cell

Organism: Schizosaccharomyces pombe
Source: PomBase single-locus phenotype annotations

A cell morphology phenotype observed in the vegetative growth phase of the life cycle in which a daughter cell begins to grow from the lateral portion of the long axis of the cell, and at an angle to the septum or cell division site of the mother cell, resulting in the formation of a single cell that has a branch.

Genes whose perturbation gives this phenotype (5):
- act1 (actin): cps8-188 (amino_acid_mutation, Not assayed or wild type, microscopy) PMID:10547441
- alp14 (microtubule polymerase alp14): alp14-1270 (unknown, Not assayed or wild type, microscopy) PMID:9658169
- end4 (clathrin adaptor End4): end4delta (deletion, microscopy) PMID:15827087
- gtb1 (gamma-tubulin): gtb1-Q10A (amino_acid_mutation, Not assayed or wild type, cell growth assay) PMID:18418055; gtb1-K5A (amino_acid_mutation, Not assayed or wild type, cell growth assay) PMID:18418055
- tip1 (CLIP170 family protein Tip1): tip1+ (wild_type, Overexpression, microscopy) PMID:11007487

Further genes annotated to more specific terms (100):
- ase1 (antiparallel microtubule cross-linking factor Ase1)
- med18 (mediator complex subunit Med18)
- srb6 (mediator complex subunit Med22)
- ace2 (DNA-binding transcription factor Ace2)
- sty1 (mitogen-activated protein kinase Sty1)
- cdc20 (DNA polymerase epsilon catalytic subunit Cdc20)
- cwf14 (regulator Swf14)
- acp2 (F-actin-capping protein beta subunit acp2)
- med20 (mediator complex subunit Med20)
- alp11 (tubulin-specific chaperone cofactor B)
- rlc1 (myosin II regulatory light chain Rlc1)
- ask1 (DASH complex subunit Ask1)
- med31 (mediator complex subunit Med31)
- pck1 (protein kinase C (PKC)-like Pck1)
- gsf1 (protein gsf1)
- mtr10 (karyopherin Mtr10)
- cbp1 (ARS-binding protein Cbp1)
- med8 (RNA polymerase II mediator complex subunit Med8)
- sak1 (DNA-binding transcription factor Sak1)
- ppb1 (calcium-dependent serine/threonine protein phosphatase calcineurin catalytic subunit Ppb1)
- myo2 (myosin II heavy chain myo2)
- tbc1 (tubulin specific chaperone cofactor C Tbc1)
- alp1 (tubulin-specific chaperone cofactor D Alp1)
- mcs2 (transcription factor TFIIH complex cyclin Mcs2)
- hfi1 (SAGA complex subunit Hfi1/Ada1)
- prp2 (U2 small nuclear RNA auxiliary factor small subunit, U2AF-59)
- cdr2 (serine/threonine protein kinase Cdr2)
- snu4 (ncRNA)
- cnb1 (calcineurin regulatory subunit B)
- prp16 (ATP-dependent RNA helicase Prp16)
- med7 (mediator complex subunit Med7)
- byr4 (two-component GAP Byr4)
- myo1 (myosin I myo1)
- pkd2 (plasma membrane TRP-like calcium ion channel Pkd2)
- noc3 (Noc2p-Noc3p complex subunit Noc3)
- pps1 (CDP-diacylglycerol-serine O-phosphatidyltransferase Pps1)
- rst2 (DNA-binding transcription factor, glucose starvation sensing, Rst2)
- fkh2 (DNA-binding forkhead transcription factor Fkh2)
- sep1 (DNA-binding forkhead transcription factor Sep1)
- lsd2 (histone demethylase SWIRM2)
- nup211 (nucleoporin nup211)
- rho1 (Rho family GTPase Rho1)
- lsd1 (histone demethylase SWIRM1)
- kgd1 (alpha-ketoglutarate dehydrogenase)
- pmk1 (MAP kinase Pmk1)
- cdc15 (F-BAR domain protein Cdc15)
- ppr10 (protein Ppr10)
- tfb1 (transcription factor TFIIH complex subunit Tfb1)
- alp31 (tubulin-specific chaperone cofactor A Alp31)
- srb7 (mediator complex subunit Med21)
- mid1 (anillin-related medial ring protein Mid1)
- tea2 (kinesin family plus-end directed microtubule motor Tea2)
- mug33 (protein mug33)
- brl2 (histone H2B-K119 ubiquitin ligase complex (HULC) subunit, ubiquitin-protein ligase E3 Brl2)
- mid2 (septin ring organizing protein)
- sbg1 (actinomyosin ring linker protein Sbg1)
- mrp1 (ncRNA)
- tea1 (cell end marker Tea1)
- cdc18 (MCM loader)
- mzt1 (putative mitotic spindle organizing protein Mzt1)
- skb15 (p21-activated protein kinase inhibitor Skb15)
- spt7 (SAGA complex bromodomain subunit Spt7)
- imp2 (F-BAR domain protein Imp2)
- med15 (mediator complex subunit Med15)
- mal3 (microtubule-binding protein Mal3)
- pck2 (protein kinase C Pck2)
- rrn5 (RNA polymerase I upstream activation factor complex subunit Rrn5)
- hos2 (class 1 histone deacetylase Hos2)
- pof10 (F-box/WD repeat protein Pof10)
- mms19 (TFIIH regulator Mms19)
- klp3 (kinesin-like protein Klp3)
- tea4 (tip elongation aberrant protein Tea4)
- myo52 (myosin type V)
- med9 (protein Med9)
- spt8 (SAGA complex subunit Spt8)
- rga6 (Rho-type GTPase-activating protein Rga6)
- mod5 (Tea1-anchoring protein Mod5)
- cdc10 (DNA-binding transcription factor, MBF transcription factor complex subunit Cdc10)
- mcl1 (DNA polymerase alpha accessory factor Mcl1)
- rbm10 (RNA-binding protein)
- tef102 (translation elongation factor EF-1 alpha Ef1a-b)
- tho7 (THO complex subunit Tho7)
- mcm4 (MCM DNA helicase complex subunit Mcm4)
- mas5 (DNAJ domain-containing protein Mas5)
- alp21 (tubulin-specific chaperone cofactor E)
- rgf1 (RhoGEF family guanine nucleotide exchange factor Rgf1)
- uaf2 (U2 auxiliary factor small subunit Uaf2)
- bgs1 (primary septum and spore wall linear 1,3-beta-glucan synthase catalytic subunit Bgs1)
- pom1 (DYRK family cell polarity protein kinase Pom1)
- spt20 (SAGA complex subunit Spt20)
- dis1 (TOG/XMAP215 microtubule plus end tracking polymerase Dis1)
- atb2 (tubulin alpha 2)
- naa25 (NatB N-acetyltransferase complex regulatory subunit Naa25)
- alp41 (GTP-binding protein involved in beta-tubulin folding Alp41)
- nda3 (beta-1 tubulin)
- nuc2 (anaphase-promoting complex TPR lobe subcomplex subunit Apc3)
- cdc25 (protein tyrosine phosphatase Cdc25)
- tea3 (cell end marker Tea3)
- alp16 (gamma tubulin complex GCP6 subunit Alp16)
- cdc8 (tropomyosin)

Identifier: FYPO:0000015
Synonyms: branched cell; branched cell during vegetative growth; cell morphology, branched
Parent terms: is a abnormal vegetative cell shape
Child terms with annotated genes: branched, elongated cell (80); inviable branched, swollen vegetative cell (7); viable branched, swollen vegetative cell (3); T-shaped vegetative cell (26)
